Organism: Danio rerio
Source: Alliance of Genome Resources curated wild-type expression
Aspect: zebrafish anatomy

Genes expressed here (1):
- mylpfa (myosin light chain, phosphorylatable, fast skeletal muscle a): (Larval:Day 5, RNA in situ) PMID:23760954

Structure: esophageal sphincter
Sphincter at the junction of the esophagus and pneumatic duct.
Identifier: ZFA:0000415
Synonyms: oesophagial sphincter
Parent terms: is a branchial muscle
